Organism: Homo sapiens
Source: Probes & Drugs

Targets (8):
- ABCG2 (ATP binding cassette subfamily G member 2 (JR blood group)): cellular pActivity 5.65
- KMT2A (lysine methyltransferase 2A): biochemical pActivity 5.0
- KDM4E (lysine demethylase 4E): biochemical pActivity 4.45
- MAPT (microtubule associated protein tau): biochemical pActivity 4.72
- ALDH1A1 (aldehyde dehydrogenase 1 family member A1): biochemical pActivity 4.42
- MEN1 (menin 1): biochemical pActivity 5.0
- TDP1 (tyrosyl-DNA phosphodiesterase 1): biochemical pActivity 4.8
- LMNA (lamin A/C): biochemical pActivity 5.25

Compound: PD218842
